cellular response to zinc ion
Sus scrofa, Gene Ontology annotations

Any process that results in a change in state or activity of a cell (in terms of movement, secretion, enzyme production, gene expression, etc.) as a result of a zinc ion stimulus.

Identifier: GO:0071294
Synonyms: cellular response to zinc
Parent terms: is a response to zinc ion; is a cellular response to metal ion
Aspect: biological process
Evidence codes: IBA biological aspect of ancestor; IEA electronic annotation; ISS sequence or structural similarity

Genes annotated directly (1):
- MT1D (metallothionein-1E): involved in, IBA; ISS

Genes annotated directly: involved in, IBA (4):
- A0A287AI89
- LOC102166944
- MT3 (metallothionein 3)
- MT4 (metallothionein 4)

Genes annotated directly: involved in, IEA (5):
HVCN1 ZNF658 MTF1 GLRA1 GLRA2

Genes annotated directly: involved in, ISS; IBA (6):
MT-2B, MT1A, MT1C, MT1E, MT1F, MT2B
